clathrin-cargo adaptor activity
Saccharomyces cerevisiae S288C, Gene Ontology annotations

Bringing together a cargo protein with clathrin, responsible for the formation of endocytic vesicles.

Identifier: GO:0035615
Synonyms: clathrin adaptor activity; clathrin-associated adaptor activity
Parent terms: is a cargo adaptor activity
Aspect: molecular function
Evidence codes: IBA biological aspect of ancestor; IEA electronic annotation

Genes annotated directly (2):
- APL3 (Apl3p): enables, IEA; IBA
- APS1 (Aps1p): enables, IEA

Genes annotated directly: enables, IBA (5):
- APM1 (Apm1p)
- APM4 (Apm4p)
- APM2 (Apm2p)
- APM3 (Apm3p)
- APL4 (AP-1 complex subunit gamma)
